Disease: neurodevelopmental disorder with thin corpus callosum, hypotonia, and absent language
Species: Rattus norvegicus
Database: Rat Genome Database disease ontology annotations
Description: An autosomal recessive intellectual developmental disorder characterized by microcephaly, thinning of the corpus callosum, intellectual disability, hypotonia, and spasticity that has material basis in homozygous or compound heterozygous mutation in the EEF1D gene on chromosome 8q24.
Identifier: DOID:0070819
Synonyms: NEDTCHAL
Parent terms: is a autosomal recessive intellectual developmental disorder; is a Muscle Hypotonia; is a language disorder
Evidence codes: ISO sequence orthology

Genes annotated directly (1):
- Eef1d (eukaryotic translation elongation factor 1 delta): ISO from OMIM; ISO from ClinVar PMID:25741868
